positive regulation of DNA-templated transcription elongation
Homo sapiens, miEAA, miRPathDB GO Biological process mature

microRNAs (4):
hsa-miR-6076, hsa-miR-615-3p, hsa-miR-6797-3p, hsa-miR-7-1-3p
